Organism: Xenopus tropicalis
Source: Alliance of Genome Resources disease annotations
Evidence codes: IEA electronic annotation

Associated genes (1):
- lamb1 (laminin subunit beta 1): implicated via orthology, IEA based on LAMB1 (Hsa)

Disease: adult-onset leukoencephalopathy without lacunae
A leukodystrophy characterized by a diffuse vascular leukoencephalopathy without lacunar infarct and a hippocampal type of memory defect with onset in the sixth to seventh decade that has material basis in heterozygous mutation in the LAMB1 gene on chromosome 7q31.
Identifier: DOID:0070722
Synonyms: leukoencephalopathy without lacunae, adult-onset; LUCAO
Parent terms: is a autosomal dominant disease; is a leukodystrophy
